# L-allo-threonine aldolase activity

Organism: Pseudomonas aeruginosa PAO1
Source: Gene Ontology annotations
Aspect: molecular function
Evidence codes: IBA biological aspect of ancestor; IEA electronic annotation

Catalysis of the reaction: L-allo-threonine = glycine + acetaldehyde.

Genes annotated directly (2):
- ltaE: enables, IEA
- PA0902 (hypothetical protein): enables, IBA

Identifier: GO:0008732
Synonyms: L-allo-threonine acetaldehyde-lyase activity
Parent terms: is a threonine aldolase activity
